# mmu-miR-7010-3p

Organism: Mus musculus
Source: DIANA-TarBase v9

Targets supported by HITS-CLIP (3):
- Arf2 (ARF GTPase 2)
- Ddx39a (DEAD box helicase 39a)
- Lrp6 (low density lipoprotein receptor-related protein 6)
